microRNA set: positive regulation of isotype switching to IgA isotypes (GO:0048298)
Species: Mus musculus
Database: miEAA, GO Annotations indirect mature

microRNAs (14):
- mmu-miR-124-3p
- mmu-miR-129-5p
- mmu-miR-130b-3p
- mmu-miR-181b-5p
- mmu-miR-183-5p
- mmu-miR-188-5p
- mmu-miR-297a-5p
- mmu-miR-297b-5p
- mmu-miR-297c-5p
- mmu-miR-29b-2-5p
- mmu-miR-3064-3p
- mmu-miR-3471
- mmu-miR-590-3p
- mmu-miR-675-3p
